reactions
Homo sapiens, Harmonizome dataset GeneRIF Biological Term Annotations

Set type: biological term
Association: gene-biological term associations from literature-supported statements describing functions of genes
Measurement: association by literature curation

Genes (260):
GNLY, GSTT1, CCL3, PTGDR, FDX1, NFIA, UGT1A1, CTH, IL1B, SLC25A20, MC1R, ADH1B, PLOD3, HP, PXDN, TPMT, SLC11A1, PDIA3, CD200, TDO2, IL31, CDKN2A, EBI3, CCL2, NES,
CXCR5, BACE1, CYP2D6, B2M, DHX9, CD40, CCT4, APP, AGER, CHAT, TALDO1, IFNG, HSPA4, ADIPOQ, JAK2, EGFR, ALOX12, POLR2B, XPA, CASP14, ADRB2, DMC1, CSF3, STAT6, EZH2,
HLA-A, SOD1, PER1, ABCB1, TNFRSF1B, PCNA, SLC7A5, CCT5, PEBP1, SERPINA1, ABCC4, CALCA, MOG, DNMT1, NFKB1, SLC6A4, CD40LG, CTSK, TNKS, LEP, UGT1A6, SLC22A1, CCL11, CCL24, RIGI,
PRELID1, MCPH1, PLCG1, F9, YWHAE, MPO, NME2, RPSA, GPX1, CSF2, CAMP, MPDZ, BCL6, IL21, ALDH1L2, PTGIS, SHC1, YBX1, CYP2E1, PRNP, F10, IL33, TSGA10, RTN4, TLR2,
NEU2, OXTR, HLA-G, PRM2, CYP1A2, DMBT1, HRH4, CEACAM5, SPP1, HSPD1, MUC1, SERPINB4, CBS, IL17F, GNB3, IFIH1, TNFRSF8, CD38, SLC7A8, CCR6, TPT1, F2, CYBB, CD83, IL22,
CRAT, CCL17, NOS2, CNR2, ALOX15, XDH, CD14, AASDHPPT, MTHFR, FASN, TNF, ADH5, CAT, MPG, IL37, CANX, PRF1, TGM2, LRAT, IDO1, APOH, BPNT2, ANGPT2, BRCA2, CRP,
ITPA, NOD2, HLA-B, IL10, SPINT2, BDNF, CD320, IL13, GSTO1, TPSAB1, GSTM1, RAD52, ST6GAL1, EIF2S1, CRYGD, NPSR1, FCER1A, ACE, CHEK1, MT3, ALKBH1, AZU1, TNFSF12, MIR382, IKBKB,
PDCD1, SLCO1B1, GCG, NAT2, NEWENTRY, GCDH, TGFBRAP1, GRB2, SERPINH1, FCGR2A, CD200R1, VNN1, ZMAT3, LCT, UGT1A7, DLL4, SERPINF1, ATR, PLAU, TKTL1, MIA, URM1, TNFRSF12A, CCN2, ESR1,
BRCA1, TP63, RNASE3, MAP1LC3B, SNCA, F3, ZP3, CYSLTR2, ABCC2, SERPINB1, IGF1R, IL18, NAMPT, CYP2C9, HTR2C, IL17A, HCP5, POLH, TPI1, XPNPEP2, HLA-DRB1, AGT, IFIT1, POLQ, CALR,
ASPG, SDC4, RELA, ALB, FEN1, SIRT5, CTLA4, KDR, IL1A, PER3, MIR29A, CYP2C19, ITGB3, HSPE1, F2R, IL6, TET3, PLA2G2A, KAT2B, UGT1A9, DEFB103B, ZP4, PON1, LDHA, FCGR3B,
FASLG, CD274, IL15, TK1, SPINT1, RANBP2, TNFRSF1A, PARP1, DPYD, NCS1
